Langat virus envelope membrane-associated glycoprotein
Homo sapiens, Enrichr library Virus-Host PPI P-HIPSTer 2020

Set type: human proteins that interact, or are predicted to interact, with a virus or viral protein
Resource: http://phipster.org/

Genes (73):
RAB8B, KIR3DS1, GRK2, RAB21, STAT3, CTLA4, ARHGEF4, TRGV3, RAB27A, HSPA8, RAB6A, BRCA1, LILRB2, RAB7A, PSME3, RAB22A, RAB5A, STAT1, FN1, CD8A, YWHAZ, RAB11B, RAB36, RAB3D, SFN,
PLEC, CDC42, APP, HRAS, CUL3, ESR1, YWHAH, HSPA4, YWHAQ, YWHAB, BAG3, RAB33A, RAB5C, HSP90AA1, RAB4A, RAB41, RAB1A, TTN, CTNNB1, KRAS, RAB3A, CD4, AIPL1, YWHAG, VCAM1,
DNAJC27, RHEBL1, FKBPL, RAB25, RPL13, PSMD4, ARF6, RAB1B, SRC, VARS1, LILRB1, RAB26, YWHAE, HSP90AB1, RAB3B, RASD1, RAB11A, RAB31, NRAS, RAC1, GRB2, RHOB, CUL1
